GO Biological Process Annotations 2023
Organism: Homo sapiens
Source: Harmonizome
curated annotations of genes with biological processes

RNF113A, RNF113B (snoRNA splicing)
EGR1, PDGFRB (glomerular mesangial cell proliferation; The multiplication or reproduction of glomerular mesangial cells, resulting in the expansion of the population. (Gene Ontology, GO_0072110))
HAS2, HYAL2, INPP5K, NPPB, NPR1, NPR3 (positive regulation of urine volume; Any process that increases the amount of urine excreted from the body over a unit of time. (Gene Ontology, GO_0035810))
TGFBR1 (septum transversum development)
APOE, NLGN1, SHANK3 (NMDA glutamate receptor clustering; The receptor clustering process in which N-methyl-D-aspartate (NMDA) receptors are localized to distinct domains in the cell membrane. (Gene Ontology, GO_0097114))
ALOX5 (ether biosynthetic process; The chemical reactions and pathways resulting in the formation of ether. (Gene Ontology, GO_1901503))
DHFR, DHFR2, FPGS, MTHFS (folic acid-containing compound biosynthetic process; The chemical reactions and pathways resulting in the formation of folic acid and its derivatives. (Gene Ontology, GO_0009396))
DHFR, DHFR2 (tetrahydrofolate biosynthetic process; The chemical reactions and pathways resulting in the formation of tetrahydrofolate, 5,6,7,8-tetrahydrofolic acid, a folate derivative bearing additional hydrogens on the pterin group. (Gene Ontology, GO_0046654))
AKR1B1, SORD (fructose biosynthetic process; The chemical reactions and pathways resulting in the formation of fructose, the ketohexose arabino-2-hexulose. (Gene Ontology, GO_0046370))
ABCA2, ORMDL1, ORMDL2, ORMDL3 (intracellular sphingolipid homeostasis; Any biological process involved in the maintenance of an internal steady state of sphingolipids at the level of the cell. (Gene Ontology, GO_0090156))
GSK3B, KLF15, MAGEA2, PARK7, SIRT1 (negative regulation of protein acetylation; Any process that stops, prevents or reduces the frequency, rate or extent of protein acetylation. (Gene Ontology, GO_1901984))
PHOX2B (lateral line nerve development)
BMP4 (glomerulus vasculature morphogenesis)
TET2 (5-methylcytosine metabolic process; The chemical reactions and pathways involving 5-methylcytosine, a methylated base of DNA. (Gene Ontology, GO_0019857))
ADAM8 (positive regulation of fibronectin-dependent thymocyte migration; Any process that activates or increases the frequency, rate or extent of fibronectin-dependent thymocyte migration. (Gene Ontology, GO_2000415))
PTGER4 (regulation of eosinophil extravasation; Any process that modulates the frequency, rate or extent of eosinophil extravasation. (Gene Ontology, GO_2000419))
CMPK2, DCTPP1, DTYMK (dTTP metabolic process; The chemical reactions and pathways involving dTTP, deoxyribosylthymine triphosphate. (Gene Ontology, GO_0046075))
MYOCD, POLR2D (urinary bladder development; The process whose specific outcome is the progression of the urinary bladder over time, from its formation to the mature structure. The urinary bladder is an elastic, muscular sac situated in the anterior part of the pelvic cavity in which urine collects before excretion. (Gene Ontology, GO_0060157))
PIK3CA, PKD2 (cellular response to water stimulus; Any process that results in a change in state or activity of a cell (in terms of movement, secretion, enzyme production, gene expression, etc.) as a result of a stimulus reflecting the presence, absence, or concentration of water. (Gene Ontology, GO_0071462))
CEP290, FGFR2, GATA3, PAX2, PODXL, SOX9 (epithelial tube formation; The developmental process pertaining to the initial formation of an epithelial tube. (Gene Ontology, GO_0072175))
PRKN, XIAP (positive regulation of protein linear polyubiquitination; Any process that activates or increases the frequency, rate or extent of protein linear polyubiquitination. (Gene Ontology, GO_1902530))
GFUS, GMDS ('de novo' GDP-L-fucose biosynthetic process; The chemical reactions and pathways resulting in the formation of GDP-L-fucose from GDP-D-mannose via GDP-4-dehydro-6-deoxy-D-mannose, requiring the functions of GDP-mannose 4,6-dehydratase (EC:4.2.1.47) and GDP-L-fucose synthase (EC:1.1.1.271). (Gene Ontology, GO_0042351))
CHKB, CKM, CKMT1A, CKMT2 (phosphocreatine biosynthetic process; The chemical reactions and pathways resulting in the formation of phosphocreatine, a phosphagen of creatine which is synthesized and broken down by creatine phosphokinase. (Gene Ontology, GO_0046314))
FOXB1 (hypothalamus cell migration; The directed movement of a cell into the hypothalamus region of the forebrain. (Gene Ontology, GO_0021855))
LHX1, LHX9, UNC5A, UNC5B (anterior/posterior axon guidance; The process in which the migration of an axon growth cone is directed to a specific target site along the anterior-posterior body axis in response to a combination of attractive and repulsive cues. The anterior-posterior axis is defined by a line that runs from the head or mouth of an organism to the tail or opposite end of the organism. (Gene Ontology, GO_0033564))
ACE2, SLC43A1, SLC43A2 (regulation of amino acid transport; Any process that modulates the frequency, rate or extent of the directed movement of amino acids into, out of or within a cell, or between cells, by means of some agent such as a transporter or pore. (Gene Ontology, GO_0051955))
ATP7A, GDE1, HTR1A, RNF180 (primary amino compound metabolic process; The chemical reactions and pathways involving primary amino compound. (Gene Ontology, GO_1901160))
CAV1 (intracellular nitric oxide homeostasis; A homeostatic process involved in the maintenance of an internal steady state of nitric oxide within an organism or cell. (Gene Ontology, GO_0033484))
PLA2G1B, PLA2R1 (regulation of podocyte apoptotic process)
DEFB118, LTF, MPEG1 (disruption by host of symbiont membrane)
